Organism: Homo sapiens
Source: Harmonizome dataset Reactome Pathways 2014
Set type: pathway

Genes (15):
GBE1, RPS27A, GYG2, PPP1R3C, EPM2A, UGP2, GYG1, PGM1, PGM2, GYS2, UBB, UBC, UBA52, NHLRC1, GYS1

Gene list: Glycogen synthesis
The chemical reactions and pathways resulting in the formation of glycogen, a polydisperse, highly branched glucan composed of chains of D-glucose residues. (Gene Ontology, GO_0005978)
Link: http://www.reactome.org/PathwayBrowser/#/R-HSA-3322077
